mesonephric epithelium development (GO:0072163)
Homo sapiens, miEAA, GO Annotations indirect mature

microRNAs (25):
hsa-miR-124-3p hsa-miR-1295b-5p hsa-miR-130b-5p hsa-miR-186-3p hsa-miR-1912-3p hsa-miR-302b-5p hsa-miR-302d-5p hsa-miR-3136-5p hsa-miR-326 hsa-miR-4439 hsa-miR-4513 hsa-miR-4753-3p hsa-miR-4773 hsa-miR-500b-3p hsa-miR-526b-5p hsa-miR-589-3p hsa-miR-6069 hsa-miR-6728-3p hsa-miR-6819-3p hsa-miR-6855-3p hsa-miR-6857-3p hsa-miR-6877-3p hsa-miR-7-5p hsa-miR-7109-3p hsa-miR-943
